microRNA set: AUCCACG
Species: Homo sapiens
Database: miEAA, miRBase Seed family mature

microRNAs (1):
hsa-miR-5092
